Transcription factor: HLX (H2.0 like homeobox)
Species: Homo sapiens
Database: TFLink, small-scale evidence

Targets (3):
- BTG1 (BTG anti-proliferation factor 1): inferred by curator [TRRUST]; PMID 22897850, 29087512
- PAK1 (p21 (RAC1) activated kinase 1): inferred by curator [TRRUST]; PMID 22897850, 29087512
- PKN1 (protein kinase N1): inferred by curator [TRRUST]; PMID 22897850, 29087512
